Organism: Homo sapiens
Source: Enrichr library DisGeNET
Set type: genes associated with a disease
Resource: https://www.disgenet.org

Genes (23):
PRPF38B, ALB, DSPP, WDR72, GC, SERPINH1, TNNC1, AKR1C2, COL1A1, DMP1, COL1A2, FKBP10, AMELY, MMP20, ZNF469, SLC6A5, TNC, TSPAN1, ENAM, NET1, PPIB, SLC6A2, DSG1

Gene list: Dentinogenesis Imperfecta
